phosphatidylserine floppase activity
Saccharomyces cerevisiae S288C, Gene Ontology annotations

Catalysis of the movement of phosphatidylserine from the cytosolic to the exoplasmic leaflet of a membrane, using energy from the hydrolysis of ATP.

Identifier: GO:0090556
Synonyms: phosphatidylserine floppase activity (cytosolic to exoplasmic leaflet)
Parent terms: is a floppase activity
Aspect: molecular function
Evidence codes: EXP inferred from experiment; IEA electronic annotation

Genes annotated directly (4):
- DNF2 (aminophospholipid-translocating P4-type ATPase DNF2): enables, IEA
- DNF1 (aminophospholipid-translocating P4-type ATPase DNF1): enables, IEA
- NEO1 (aminophospholipid-translocating P4-type ATPase NEO1): enables, IEA
- DRS2 (aminophospholipid-translocating P4-type ATPase DRS2): enables, EXP PMID:19805341; EXP PMID:24045945; IEA
